Transcription factor: Irf9 (interferon regulatory factor 9)
Species: Mus musculus
Database: TransmiR v3, ChIP-seq

Level 1: binding at a predicted promoter (35):
mmu-mir-101a, mmu-mir-101c, mmu-mir-12180, mmu-mir-12191, mmu-mir-12201, mmu-mir-125b-2, mmu-mir-151, mmu-mir-1893, mmu-mir-1946b, mmu-mir-1948, mmu-mir-1954, mmu-mir-1962, mmu-mir-1963, mmu-mir-3967, mmu-mir-466j, mmu-mir-5129, mmu-mir-5624, mmu-mir-6361, mmu-mir-6541, mmu-mir-664, mmu-mir-6953, mmu-mir-6955, mmu-mir-698, mmu-mir-6988, mmu-mir-7035,
mmu-mir-7077, mmu-mir-7078, mmu-mir-7084, mmu-mir-7087, mmu-mir-7093, mmu-mir-7671, mmu-mir-7679, mmu-mir-8098, mmu-mir-8099-1, mmu-mir-8107

Level 2: binding at a promoter supported by high-throughput data (36):
- mmu-mir-7674
- mmu-mir-5618
- mmu-mir-6916
- mmu-mir-719
- mmu-mir-1943
- mmu-mir-6967-2
- mmu-mir-103-1
- mmu-mir-8112
- mmu-mir-7068
- mmu-mir-6911
- mmu-mir-6979
- mmu-mir-1929
- mmu-mir-7675
- mmu-mir-7683
- mmu-mir-5619
- mmu-mir-7026
- mmu-mir-342
- mmu-mir-5124a
- mmu-mir-3066
- mmu-mir-3084-1
- mmu-mir-3473g
- mmu-mir-6900
- mmu-mir-6967-1
- mmu-mir-7669
- mmu-mir-7670
- mmu-mir-7030
- mmu-mir-30d
- mmu-mir-6970
- mmu-mir-3061
- mmu-mir-6968
- mmu-mir-219b
- mmu-mir-29a
- mmu-mir-6951
- mmu-mir-693
- mmu-mir-6971
- mmu-mir-29b-1
